# PMC6592229 F2

Organism: Homo sapiens
Source: Enrichr library PFOCR Pathways 2023
Set type: genes read from a pathway figure of a published paper
Resource: https://pfocr.wikipathways.org/

Genes (9):
- XRCC4 (X-ray repair cross complementing 4)
- DYNLL1 (dynein light chain LC8-type 1)
- RAD51 (RAD51 recombinase)
- BRCA1 (BRCA1 DNA repair associated)
- EXO1 (exonuclease 1)
- MRE11 (MRE11 double strand break repair nuclease)
- UBQLN4 (ubiquilin 4)
- RIF1 (replication timing regulatory factor 1)
- BRCA2 (BRCA2 DNA repair associated)

Study: PMC6592229
